Organism: Rattus norvegicus
Source: Rat Genome Database, Mammalian Phenotype annotations

Genes whose perturbation gives this phenotype (1):
- Cdkn1b (cyclin-dependent kinase inhibitor 1B): PMID:30893315

Phenotype: increased pituitary gland weight
greater than average weight of the compound gland suspended from the base of the hypothalamus
Identifier: MP:0008939
Synonyms: increased pituitary weight
Parent terms: is a enlarged pituitary gland; is a abnormal pituitary gland weight
